Set: PMC4745004 F8
Species: Homo sapiens
Database: Enrichr library PFOCR Pathways 2023
Study: PMC4745004
Set type: genes read from a pathway figure of a published paper
Resource: https://pfocr.wikipathways.org/

Genes (11):
BAMBI SMAD4 FST E2F4 SMAD3 THBS1 ROCK1 NODAL IFNG BMPR2 SMAD2
